Organism: Homo sapiens
Source: Harmonizome dataset GeneSigDB Published Gene Signatures
Set type: PubMedID
Association: gene-PubMedID associations by PubMedID of publication reporting gene signature
Measurement: association by data aggregation

Genes (52):
- KLRC1 (killer cell lectin like receptor C1)
- GNLY (granulysin)
- PECAM1 (platelet and endothelial cell adhesion molecule 1)
- SYTL2 (synaptotagmin like 2)
- CTSW (cathepsin W)
- CRTAM (cytotoxic and regulatory T cell molecule)
- TRGC2 (T cell receptor gamma constant 2)
- IL1B (interleukin 1 beta)
- KLRK1 (killer cell lectin like receptor K1)
- CD8B (CD8 subunit beta)
- XCL1 (X-C motif chemokine ligand 1)
- TSC22D3 (TSC22 domain family member 3)
- CCL5 (C-C motif chemokine ligand 5)
- DBN1 (drebrin 1)
- CD160 (CD160 molecule)
- KLRD1 (killer cell lectin like receptor D1)
- ADRB1 (adrenoceptor beta 1)
- VIM (vimentin)
- CHN2 (chimerin 2)
- GZMK (granzyme K)
- TGFBI (transforming growth factor beta induced)
- KIR3DL3 (killer cell immunoglobulin like receptor, three Ig domains and long cytoplasmic tail 3)
- PALM2AKAP2 (PALM2 and AKAP2 fusion)
- DKK3 (dickkopf Wnt signaling pathway inhibitor 3)
- PARP8 (poly(ADP-ribose) polymerase family member 8)
- CD244 (CD244 molecule)
- CD8A (CD8 subunit alpha)
- KLRC3 (killer cell lectin like receptor C3)
- RORB (RAR related orphan receptor B)
- SAMD3 (sterile alpha motif domain containing 3)
- KLRC4 (killer cell lectin like receptor C4)
- KIR3DL2 (killer cell immunoglobulin like receptor, three Ig domains and long cytoplasmic tail 2)
- FCRL3 (Fc receptor like 3)
- YBX3 (Y-box binding protein 3)
- STAT4 (signal transducer and activator of transcription 4)
- MATK (megakaryocyte-associated tyrosine kinase)
- LYZ (lysozyme)
- PTGDR (prostaglandin D2 receptor)
- MAFF (MAF bZIP transcription factor F)
- KLRF1 (killer cell lectin like receptor F1)
- NKG7 (natural killer cell granule protein 7)
- CST7 (cystatin F)
- ITGA1 (integrin subunit alpha 1)
- SPRY2 (sprouty RTK signaling antagonist 2)
- IFNG (interferon gamma)
- GALNT11 (polypeptide N-acetylgalactosaminyltransferase 11)
- MS4A6A (membrane spanning 4-domains A6A)
- PIK3R1 (phosphoinositide-3-kinase regulatory subunit 1)
- ABCB1 (ATP binding cassette subfamily B member 1)
- PVALB (parvalbumin)
- EOMES (eomesodermin)
- NELL2 (neural EGFL like 2)

Set: 17304354-Table3s
Study: PMID:17304354
Link: http://genesigdb.org/genesigdb/signaturedetail.jsp?signatureId=17304354-Table3s
